Organism: Candida albicans SC5314
Source: Gene Ontology annotations
Aspect: molecular function
Evidence codes: IBA biological aspect of ancestor; IEA electronic annotation

Genes annotated directly (3):
- CAR1 (arginase): enables, IBA
- SOD2 (superoxide dismutase): enables, IBA
- SOD3 (Sod3p): enables, IEA; IBA

Genes annotated directly: enables, IEA (5):
CAALFM_C114450CA, CAALFM_C303560WA, CYR1, DCP2, MRE11

GO term: manganese ion binding
Binding to a manganese ion (Mn).
Identifier: GO:0030145
Synonyms: manganese binding; Mn binding
Parent terms: is a transition metal ion binding
